positive regulation of developmental growth
Homo sapiens, Gene Ontology annotations

Any process that activates, maintains or increases the rate of developmental growth.

Identifier: GO:0048639
Synonyms: up regulation of developmental growth; up-regulation of developmental growth; upregulation of developmental growth
Parent terms: is a positive regulation of growth; is a regulation of developmental growth; is a positive regulation of developmental process
Regulates: positively regulates developmental growth
Child terms with annotated genes: positive regulation of multicellular organism growth (12); positive regulation of skeletal muscle tissue regeneration (6); positive regulation of axon extension (37); positive regulation of synaptic assembly at neuromuscular junction (1); positive regulation of organ growth (37); positive regulation of skeletal muscle tissue growth (4); positive regulation of collateral sprouting (4); positive regulation of sprouting of injured axon (1); positive regulation of chondrocyte hypertrophy (1); positive regulation of dendrite extension (22); positive regulation of cardiac muscle tissue regeneration (2); positive regulation of antral ovarian follicle growth (1)
Aspect: biological process
Evidence codes: IDA direct assay; IEA electronic annotation; IMP mutant phenotype; ISS sequence or structural similarity

Genes annotated directly (4):
- PLCB1 (phospholipase C beta 1): involved in, ISS; IEA
- AGR2 (anterior gradient 2, protein disulphide isomerase family member): involved in, ISS; IEA
- INSR (insulin receptor): involved in, IMP PMID:7693131
- LEP (leptin): involved in, IDA PMID:17957153

Further genes annotated to more specific terms (122):
- ACACB (acetyl-CoA carboxylase beta)
- ACTN3 (actinin alpha 3)
- ADCY10 (adenylate cyclase 10)
- ADNP (activity dependent neuroprotector homeobox)
- AGRN (agrin)
- AKAP6 (A-kinase anchoring protein 6)
- ANAPC2 (anaphase promoting complex subunit 2)
- BASP1 (brain abundant membrane attached signal protein 1)
- BCL11A (BCL11 transcription factor A)
- BDNF (brain derived neurotrophic factor)
- BMP10 (bone morphogenetic protein 10)
- BMPR1A (bone morphogenetic protein receptor type 1A)
- BMPR2 (bone morphogenetic protein receptor type 2)
- CACNG7 (calcium voltage-gated channel auxiliary subunit gamma 7)
- CAPN3 (calpain 3)
- CCNB1 (cyclin B1)
- CD36 (CD36 molecule (CD36 blood group))
- CDH2 (cadherin 2)
- CDK1 (cyclin dependent kinase 1)
- CDKL5 (cyclin dependent kinase like 5)
- CPNE5 (copine 5)
- CPNE6 (copine 6)
- CPNE8 (copine 8)
- CPNE9 (copine family member 9)
- CXCL12 (C-X-C motif chemokine ligand 12)
- DISC1 (DISC1 scaffold protein)
- DLL1 (delta like canonical Notch ligand 1)
- DSCAM (DS cell adhesion molecule)
- EDN1 (endothelin 1)
- EFNA5 (ephrin A5)
- ERBB4 (erb-b2 receptor tyrosine kinase 4)
- EZR (ezrin)
- FGF2 (fibroblast growth factor 2)
- FGFR2 (fibroblast growth factor receptor 2)
- GDI1 (GDP dissociation inhibitor 1)
- GH1 (growth hormone 1)
- GHR (growth hormone receptor)
- GHRH (growth hormone releasing hormone)
- GHRHR (growth hormone releasing hormone receptor)
- GHRL (ghrelin and obestatin prepropeptide)
- GHSR (growth hormone secretagogue receptor)
- GLI1 (GLI family zinc finger 1)
- GOLGA4 (golgin A4)
- IGF1 (insulin like growth factor 1)
- IGF2 (insulin like growth factor 2)
- ISLR (immunoglobulin superfamily containing leucine rich repeat)
- ISLR2 (immunoglobulin superfamily containing leucine rich repeat 2)
- ITSN2 (intersectin 2)
- JUP (junction plakoglobin)
- L1CAM (L1 cell adhesion molecule)
- LIMK1 (LIM domain kinase 1)
- MACF1 (microtubule actin crosslinking factor 1)
- MAP1B (microtubule associated protein 1B)
- MAP3K13 (mitogen-activated protein kinase kinase kinase 13)
- MAPK1 (mitogen-activated protein kinase 1)
- MAPT (microtubule associated protein tau)
- MEF2C (myocyte enhancer factor 2C)
- MEGF8 (multiple EGF like domains 8)
- MIR17HG (miR-17-92a-1 cluster host gene)
- MIR199A1 (microRNA 199a-1)
- MIR19A (microRNA 19a)
- MIR19B1 (microRNA 19b-1)
- MIR204 (microRNA 204)
- MIR208A (microRNA 208a)
- MIR222 (microRNA 222)
- MIR509-1 (microRNA 509-1)
- MIR548C (microRNA 548c)
- MIR590 (microRNA 590)
- MUL1 (mitochondrial E3 ubiquitin protein ligase 1)
- NACA (nascent polypeptide associated complex subunit alpha)
- NEDD4L (NEDD4 like E3 ubiquitin protein ligase)
- NOTCH1 (notch receptor 1)
- NRG1 (neuregulin 1)
- NRP1 (neuropilin 1)
- NTN1 (netrin 1)
- PAFAH1B1 (platelet activating factor acetylhydrolase 1b regulatory subunit 1)
- PAK1 (p21 (RAC1) activated kinase 1)
- PIM1 (Pim-1 proto-oncogene, serine/threonine kinase)
- PLAA (phospholipase A2 activating protein)
- PLS1 (plastin 1)
- POU4F2 (POU class 4 homeobox 2)
- PPARD (peroxisome proliferator activated receptor delta)
- PPIB (peptidylprolyl isomerase B)
- PRKN (parkin RBR E3 ubiquitin protein ligase)
- PROX1 (prospero homeobox 1)
- PUM2 (pumilio RNA binding family member 2)
- RASAL1 (RAS protein activator like 1)
- RBPJ (recombination signal binding protein for immunoglobulin kappa J region)
- RIMS1 (regulating synaptic membrane exocytosis 1)
- RIMS2 (regulating synaptic membrane exocytosis 2)
- RNF157 (ring finger protein 157)
- RUFY3 (RUN and FYVE domain containing 3)
- SEMA4D (semaphorin 4D)
- SEMA5A (semaphorin 5A)
- SEMA7A (semaphorin 7A (JohnMiltonHagen blood group))
- SH3PXD2B (SH3 and PX domains 2B)
- SHTN1 (shootin 1)
- SLC23A2 (solute carrier family 23 member 2)
- SMAD7 (SMAD family member 7)
- SMO (smoothened, frizzled class receptor)
- SMURF1 (SMAD specific E3 ubiquitin protein ligase 1)
- SOX15 (SRY-box transcription factor 15)
- SYT1 (synaptotagmin 1)
- SYT17 (synaptotagmin 17)
- SYT2 (synaptotagmin 2)
- SYT3 (synaptotagmin 3)
- SYT4 (synaptotagmin 4)
- TBX2 (T-box transcription factor 2)
- TBX20 (T-box transcription factor 20)
- TGFBR3 (transforming growth factor beta receptor 3)
- TRPC5 (transient receptor potential cation channel subfamily C member 5)
- TRPV2 (transient receptor potential cation channel subfamily V member 2)
- TWF2 (twinfilin actin binding protein 2)
- UNC13A (unc-13 homolog A)
- VEGFA (vascular endothelial growth factor A)
- VIL1 (villin 1)
- VIM (vimentin)
- WT1 (WT1 transcription factor)
- YAP1 (Yes1 associated transcriptional regulator)
- ZFPM2 (zinc finger protein, FOG family member 2)
- ZFYVE27 (zinc finger FYVE-type containing 27)
- ZP3 (zona pellucida glycoprotein 3)
